Relations of Homo sapiens RGL2 in MSigDB transcription factor motif sets, through Pathway Commons

RGL2 has its expression controlled by ETS1; FOXJ1; FOXO4; GABPA; GABPB2; GATA1; MAZ; NR3C1; PAX2; SMAD1; SP1; TCF3.